Disease: Thakker-Donnai Syndrome
Species: Homo sapiens
Database: Rat Genome Database disease ontology annotations
Identifier: DOID:9000671
Synonyms: Dysmorphic facial features and multiple structural abnormalities; Dysmorphism multiple structural anomalies; Facial Dysmorphism with Multiple Malformations
Parent terms: is a syndrome; is a muscular atrophy; is a Facies; is a Multiple Abnormalities; is a Craniofacial Abnormalities
Evidence codes: EXP inferred from experiment

Genes annotated directly (2):
- SHH (sonic hedgehog signaling molecule): EXP from CTD PMID:27585885
- GLI2 (GLI family zinc finger 2): EXP from CTD PMID:27585885
